microRNA set: Chromosome 7
Species: Rattus norvegicus
Database: miEAA, miRBase Chromosomes mature

microRNAs (29):
rno-let-7b-3p, rno-let-7b-5p, rno-let-7c-2-3p, rno-let-7c-5p, rno-let-7i-3p, rno-let-7i-5p, rno-miR-1249, rno-miR-135a-3p, rno-miR-135a-5p, rno-miR-148b-3p, rno-miR-148b-5p, rno-miR-151-3p, rno-miR-151-5p, rno-miR-196a-3p, rno-miR-196a-5p, rno-miR-3084a-3p, rno-miR-30d-3p, rno-miR-30d-5p, rno-miR-33-3p, rno-miR-33-5p, rno-miR-331-3p, rno-miR-331-5p, rno-miR-349, rno-miR-3561-3p, rno-miR-3561-5p,
rno-miR-3586-3p, rno-miR-3586-5p, rno-miR-615, rno-miR-875
